Organism: Homo sapiens
Source: Enrichr library DepMap WG CRISPR Screens Broad CellLines 2019
Set type: genes whose CRISPR knockout reduces the fitness of a cancer cell line
Resource: https://depmap.org/

Genes (340):
RBFA, GATC, GPATCH1, CHKA, CEBPE, OPA1, NSRP1, TLCD1, KRT7, ATP5PF, CEP55, TM7SF2, CEP135, EPC2, GPI, LIG3, MRM3, PYURF, SLC30A9, TRNAU1AP, GSTP1, PDCD6IP, KRT6A, HNRNPCL1, STRN3,
PCNX3, UBE2G1, MRPL44, CDK2AP2, RAB10, PAICS, CMIP, FOXM1, TEFM, FOXRED1, ZC3H13, ISYNA1, CHTF18, ATP5MG, OR4N2, PEX1, NEMF, MAP2K7, KIF2C, RBM23, BIRC6, TBX10, TRIP6, CMTM5, MINDY2,
ST13, BET1, ANO1, MRPS2, LLPH, TRIT1, SPAG5, ACLY, ERBB2, OGFR, NGRN, COX19, LARP4, NUBPL, TIMM17A, LRP5, CTTN, MTRF1L, ACACA, PDE12, TOX4, RHOA, CPT1A, SMURF1, MRPL48,
PPME1, SMAGP, TRMT10C, CEP68, NDUFC2, DHRS4, PLGLB2, LRATD2, MRM2, RPS10, MRPS28, USH1G, ARHGAP5, LINC02875, DROSHA, KIF20A, UBE2C, SIVA1, COX11, RNF103, PIGH, PTCD1, CARS2, PFDN4, NARS2,
RBM15, UBE3D, ZNHIT1, EMC9, LIN37, RPIA, ATP5PB, PTAR1, ST20, NDUFA10, FADD, DPPA2, POLD4, AP1G2, KRTAP10-9, LIMS1, CIT, PEF1, CCDC51, GOLGA8N, PPFIA1, WARS2, MRPS30, FDX2, CYFIP1,
APC, PTMA, UBA6, XRCC1, MRPL30, TIMMDC1, ATG2A, HS6ST1, TMEM242, PARN, MOK, EXOC2, ZDHHC24, UTP6, CAND1, ATP5MC1, COX18, TM9SF1, RPL26L1, GTPBP8, MRPL22, DNAJA1, SLC38A11, MDP1, UMPS,
PSG8, CBLN1, NDUFB9, GON4L, TESMIN, CDH5, REXO2, CABP4, ATP5F1A, AMBRA1, MRPL47, PITPNM1, JPH4, RPUSD4, LTB4R2, NDUFA3, RXRA, NDUFB2, COX10, PA2G4, ST3GAL1, TAMALIN, BTF3, ARHGAP9, MRPL58,
GTPBP10, TXN2, SLC39A10, WDR83, NDUFAF1, PPP1R3E, MYB, HNRNPUL2, ATP5PO, TRUB2, PGPEP1, NDUFC1, KRT18, BRMS1, UBE2S, GEMIN2, RPUSD3, ACTG1, RPL13A, NSUN4, SLC2A1, MRPL51, CHLSN, NDUFB3, CLPX,
PRPF39, TRAF2, UQCR10, H4C12, DHX29, SPTSSA, PPP6R3, SSBP4, KIAA1143, STX4, ATMIN, ATP1B3, SRD5A3, POLR2M, NDUFB7, PABIR1, BCL2L2, SOX15, MRPL46, RBX1, MRPL24, TMEM59L, MGAT1, PSME2, SPINT1,
LTBP3, UBIAD1, MALSU1, PTRH1, WBP1L, IQCC, TBC1D10C, NFE2L2, C3orf38, COA6, MTERF4, METTL23, POLR1G, NPIPB5, TUBA3D, ADAR, RNF123, CAMLG, ESPN, IFT57, MRPL1, FGF19, RDM1, FRG1, BRMS1L,
GOLGA6L6, GTF2I, LAMTOR1, H3C11, KLF5, CARNS1, WDR54, RRAGA, IGHMBP2, COA5, RBSN, ZNF728, LST1, CLK2, TSSK4, CACNB1, CS, BORCS5, NOA1, FITM1, MRPL37, PIK3CA, LRRC37A2, ELOVL1, STAMBP,
NDUFAF7, SLC3A2, NDUFA5, MRPS17, CEP97, RHEB, CAB39, SLC22A17, TMEM82, REC8, KXD1, GAL, HK2, PUM1, TRIM49C, MYEOV, POLG, COXFA4, ZNF506, MTERF3, ZNF511, FAM120A2P, MTG1, TSC22D2, ABCG1,
VPS39, FLII, NDUFS8, FDX1, YPEL1, CLPP, KIF18B, DDX28, SLC4A5, COX4I1, NDUFS1, SH3RF2, RAC3, FOXL2, RBIS, TWF1, ITGB1, KRTAP5-9, POLQ, REX1BD, OST4, MTRFR, ZNF622, DHX30, CCDC12,
MRPL23, RAB4A, IHO1, ADCY4, FIS1, MRPS18C, ARHGAP23, USP53, PTDSS1, NDUFV1, CWC25, RNASE13, ZNF133, FGF4, LAP3

Gene list: MCC13
